Organism: Rattus norvegicus
Source: Gene Ontology annotations
Aspect: biological process
Evidence codes: IDA direct assay; IMP mutant phenotype

Genes annotated directly (1):
- Syt6 (synaptotagmin 6): involved in, IDA (occurs in glutamatergic synapse; occurs in hippocampal formation) PMID:26216953; IMP (occurs in glutamatergic synapse; occurs in hippocampal formation) PMID:26216953

GO term: postsynaptic dense core vesicle exocytosis
The secretion of molecules (e.g. neuropeptides, insulin-related peptides or neuromodulators such as serotonin and dopamine) contained within a postsynaptic dense core vesicle by fusion of the granule with the plasma membrane of the postsynapse in response to increased cytosolic calcium levels.
Identifier: GO:0150038
Parent terms: is a vesicle-mediated transport in synapse; is a neuronal dense core vesicle exocytosis
